microRNA set: Tmod1
Species: Mus musculus
Database: miEAA, miRTarBase mature

microRNAs (11):
mmu-miR-129-1-3p, mmu-miR-129-2-3p, mmu-miR-129-5p, mmu-miR-1896, mmu-miR-1971, mmu-miR-1981-5p, mmu-miR-23b-3p, mmu-miR-26a-5p, mmu-miR-3064-5p, mmu-miR-3085-3p, mmu-miR-696
